# RXYLT1-AS1

Organism: Homo sapiens
Source: Enrichr library lncHUB lncRNA Co-Expression
Set type: genes whose expression correlates most with the named gene across public RNA-seq samples
Resource: https://amp.pharm.mssm.edu/lnchub/

Genes (100):
LAMTOR2, ALKBH2, ATP5MC2, HDDC3, NFKBIL1, MYG1, TRAPPC2B, ARL6IP4, COX14, SMIM26, DNLZ, POP5, MRPL52, NDUFA2, EEF2KMT, NDUFA8, TXNL4A, LENG1, CDPF1, PFDN6, TMEM60, YBEY, ATP5MGL, MRPL27, SMUG1,
FKBPL, CNPY2, NDUFB1, MRPL17, ETV2, URGCP-MRPS24, TRIAP1, AARSD1, MICOS13, CDC26, TIMM13, FDX2, MRPL53, RNF113A, TBCA, NDUFB10, PSMC3IP, PPIAL4E, GADD45GIP1, GEMIN6, UQCC5, PIGBOS1, ATP5ME, PAM16, PTGES3L-AARSD1,
BNIP1, TOMM20L, MRPL12, RXYLT1, NACA2, TMEM208, XTBD1, FAM174C, PSMB7, SFXN4, HSCB, BLOC1S1, MCAT, UQCC6, NDUFAF2, COPRS, SNRNP35, TIMM9, SURF2, MRPS24, MRPL24, MRM3, PPIAL4D, MRPS33, MYL5,
PSMD9, MMAB, ANKRD54, UFSP1, EXOSC4, SLC61A1, MRPL54, CINP, TIMM10, MBLAC1, ATG101, MRPL23, UQCRQ, RPS19BP1, UQCR11, ZNF593, LSMEM2, SWI5, SIL1, COMMD4, NDUFAF8, PPIAL4A, ANP32D, ATOX1, MDP1
